Atrichia with papular lesions
Homo sapiens, Orphanet rare diseases and associated genes

A rare inherited form of alopecia characterized by irreversible hair loss during the neonatal period on all hear-bearing areas of the body, later associated with the development of papular lesions all over the body and preferentially on the face and extensor surfaces of the extremities.

Identifier: ORPHA:86819
Parent terms: is a Genetic alopecia; is a Alopecia

Associated genes (1):
- HR (HR lysine demethylase and nuclear receptor corepressor): disease-causing germline mutation(s), PMID:18709303
